Organism: Mus musculus
Source: Alliance of Genome Resources curated wild-type expression (part 3 of 3)
Aspect: anatomical structure
Further genes annotated only to more specific terms: 5153

Genes expressed here, continued:
- Tyms (thymidylate synthase): (TS22, RNA in situ) PMID:14681479
- Lipg: (TS22, RNA in situ) PMID:14681479
- Rnaset2a: (TS22, RNA in situ) PMID:14681479
- Cmpk1: (TS22, RNA in situ) PMID:14681479
- Asl: (TS22, RNA in situ) PMID:14681479
- Pcdhga9: (TS23, RNA in situ) PMID:21267068
- Suclg2: (TS22, RNA in situ) PMID:14681479
- Copg1 (coatomer protein complex, subunit gamma 1): (TS22, RNA in situ) PMID:14681479
- Acot7: (TS22, RNA in situ) PMID:14681479
- Ebf1: (TS22, RNA in situ) PMID:14681479
- Hk2: (TS22, RNA in situ) PMID:14681479
- Arf3: (TS22, RNA in situ) PMID:14681479
- Hlf: (TS22, RNA in situ) PMID:14681479
- Llgl1: (TS22, RNA in situ) PMID:14681479
- Cntf: (TS22, RNA in situ) PMID:14681479
- Ntf3: (TS22, RNA in situ) PMID:14681479
- Thra: (TS22, RNA in situ) PMID:14681479
- Tcf7: (TS22, RNA in situ) PMID:14681479
- Cmas: (TS22, RNA in situ) PMID:14681479
- Tfb2m: (TS23, RNA in situ) PMID:21267068
- Pbx3: (TS20, RNA in situ) PMID:16434237
- Gpx2: (TS22, RNA in situ) PMID:14681479
- Wnt7a: (TS22, RNA in situ) PMID:14681479
- Elf1: (TS22, RNA in situ) PMID:14681479
- Spag5: (TS22, RNA in situ) PMID:14681479
- Acot1: (TS22, RNA in situ) PMID:14681479
- Glul: (TS22, RNA in situ) PMID:14681479
- Adar: (TS22, RNA in situ) PMID:14681479
- Dusp14: (TS22, RNA in situ) PMID:14681479
- Gstm5: (TS22, RNA in situ) PMID:14681479
- Cdc14a: (TS22, RNA in situ) PMID:14681479
- Asrgl1: (TS22, RNA in situ) PMID:14681479
- Me2: (TS22, RNA in situ) PMID:14681479
- Pla2g2f: (TS22, RNA in situ) PMID:14681479
- Uck2: (TS22, RNA in situ) PMID:14681479
- Gys1: (TS22, RNA in situ) PMID:14681479
- Gata2 (GATA binding protein 2): (TS22, RNA in situ) PMID:14681479
- Fgf1: (TS22, RNA in situ) PMID:14681479
- Crb1: (TS22, RNA in situ) PMID:14681479
- Tead2: (TS23, RNA in situ) PMID:21267068
- Cox6c: (TS22, RNA in situ) PMID:14681479
- Cat: (TS22, RNA in situ) PMID:14681479
- Setd5: (TS22, RNA in situ) PMID:14681479
- Abcc9 (ATP-binding cassette, sub-family C member 9): (TS22, RNA in situ) PMID:14681479
- En1: (TS22, RNA in situ) PMID:14681479
- Sbk1: (TS22, RNA in situ) PMID:14681479
- Cyp51: (TS22, RNA in situ) PMID:14681479
- Isl1 (ISL1 transcription factor, LIM/homeodomain): (TS22, RNA in situ) PMID:14681479
- Acss2: (TS22, RNA in situ) PMID:14681479
- Efna5: (TS22, RNA in situ) PMID:14681479
- Zfp788: (TS22, RNA in situ) PMID:14681479
- Rcan1: (TS22, RNA in situ) PMID:14681479
- Mdh1: (TS22, RNA in situ) PMID:14681479
- Cs: (TS22, RNA in situ) PMID:14681479
- Wnt8a: (TS22, RNA in situ) PMID:14681479
- Pck2: (TS22, RNA in situ) PMID:14681479
- Meis2: (TS22, RNA in situ) PMID:14681479
- Tk1: (TS22, RNA in situ) PMID:14681479
- Gjb2: (TS22, RNA in situ) PMID:14681479
- Hnf1b: (TS22, RNA in situ) PMID:14681479
- Gmpr: (TS22, RNA in situ) PMID:14681479
- L1cam: (TS22, RNA in situ) PMID:14681479
- Abcf2: (TS22, RNA in situ) PMID:14681479
- Flot1 (flotillin 1): (TS22, RNA in situ) PMID:14681479
- Ugt1a6a: (TS22, RNA in situ) PMID:14681479
- Lrp6: (TS22, RNA in situ) PMID:14681479
- Serpinf1: (TS22, RNA in situ) PMID:14681479
- Bckdha: (TS22, RNA in situ) PMID:14681479
- Fzd10: (TS22, RNA in situ) PMID:14681479
- Prkcz: (TS22, RNA in situ) PMID:14681479
- Atp1a3: (TS22, RNA in situ) PMID:14681479
- Rpp14 (ribonuclease P 14 subunit): (TS22, RNA in situ) PMID:14681479
- Polr2b: (TS22, RNA in situ) PMID:14681479
- Sprr1a: (TS22, RNA in situ) PMID:14681479
- Ext2: (TS22, RNA in situ) PMID:14681479
- Sepsecs: (TS22, RNA in situ) PMID:14681479
- Nr4a2: (TS22, RNA in situ) PMID:14681479
- Papss2: (TS22, RNA in situ) PMID:14681479
- Cux1: (TS22, RNA in situ) PMID:14681479
- Mgst1 (microsomal glutathione S-transferase 1): (TS22, RNA in situ) PMID:14681479
- Kit: (TS22, RNA in situ) PMID:14681479
- Atp5mf: (TS22, RNA in situ) PMID:14681479
- Comt: (TS22, RNA in situ) PMID:14681479
- Syne2: (TS22, RNA in situ) PMID:14681479
- Polr3h: (TS22, RNA in situ) PMID:14681479
- Cyp2a5: (TS22, RNA in situ) PMID:14681479
- Wnt5a: (TS22, RNA in situ) PMID:14681479
- Neo1: (TS22, RNA in situ) PMID:14681479
- Cldn8: (TS22, RNA in situ) PMID:14681479
- Map2k2 (mitogen-activated protein kinase kinase 2): (TS22, RNA in situ) PMID:14681479
- Acot4: (TS22, RNA in situ) PMID:14681479
- Smpd4: (TS22, RNA in situ) PMID:14681479
- Bcl2a1d: (TS22, RNA in situ) PMID:14681479
- Pank3: (TS22, RNA in situ) PMID:14681479
- Gad2: (TS22, RNA in situ) PMID:14681479
- Wnt2: (TS22, RNA in situ) PMID:14681479
- Plod1: (TS22, RNA in situ) PMID:14681479
- Tubb4a (tubulin, beta 4A class IVA): (TS22, RNA in situ) PMID:14681479
- Chst15: (TS22, RNA in situ) PMID:14681479
- Ptprt: (TS22, RNA in situ) PMID:14681479
- Eno2: (TS22, RNA in situ) PMID:14681479
- Nlk: (TS17, RNA in situ) PMID:9817915; (TS25, RNA in situ) PMID:9817915; 1 more
- Dlx3: (TS22, RNA in situ) PMID:14681479
- Sox5: (TS22, RNA in situ) PMID:14681479
- Cdh3: (TS22, RNA in situ) PMID:14681479
- Foxm1: (TS22, RNA in situ) PMID:14681479
- Ghrh: (TS22, RNA in situ) PMID:14681479
- Runx1: (TS22, RNA in situ) PMID:14681479
- Adss2: (TS22, RNA in situ) PMID:14681479
- Acsl4: (TS22, RNA in situ) PMID:14681479
- Fgfr3: (TS22, RNA in situ) PMID:14681479
- Txnrd1: (TS22, RNA in situ) PMID:14681479
- Tenm1: (TS22, RNA in situ) PMID:14681479
- Smc1a: (TS22, RNA in situ) PMID:14681479
- Col2a1: (TS20, RNA in situ) PMID:9119111; (TS17, RNA in situ) PMID:9119111; 2 more
- Cox4i1: (TS22, RNA in situ) PMID:14681479
- Pigk: (TS22, RNA in situ) PMID:14681479
- Mgp: (TS22, RNA in situ) PMID:14681479
- Tafazzin: (TS22, RNA in situ) PMID:14681479
- Vipr2: (TS22, RNA in situ) PMID:14681479
- Vps26c: (TS22, RNA in situ) PMID:14681479
- Pde4b: (TS22, RNA in situ) PMID:14681479
- Gusb: (TS22, RNA in situ) PMID:14681479
- Pcdha: (TS22, RNA in situ) PMID:14681479
- Ccnd2: (TS22, RNA in situ) PMID:14681479
- Chrnb2: (TS22, RNA in situ) PMID:14681479
- Fgf18: (TS22, RNA in situ) PMID:14681479
- Pdha1: (TS22, RNA in situ) PMID:14681479
- Smarca4: (TS22, RNA in situ) PMID:14681479
- Sim2: (TS22, RNA in situ) PMID:14681479
- Galnt1: (TS22, RNA in situ) PMID:14681479
- Vnn1: (TS22, RNA in situ) PMID:14681479
- Ctnnb1: (TS22, RNA in situ) PMID:14681479
- Lef1: (TS22, RNA in situ) PMID:14681479
- Cox6a1: (TS22, RNA in situ) PMID:14681479
- Amd2: (TS22, RNA in situ) PMID:14681479
- Acsl3: (TS22, RNA in situ) PMID:14681479
- Galnt7: (TS22, RNA in situ) PMID:14681479
- Adat1: (TS22, RNA in situ) PMID:14681479
- Ywhah: (TS22, RNA in situ) PMID:14681479
- Gmps: (TS22, RNA in situ) PMID:14681479
- Psap: (TS22, RNA in situ) PMID:14681479
- Phc1: (TS22, RNA in situ) PMID:14681479
- Smpd2: (TS22, RNA in situ) PMID:14681479
- Bpgm: (TS22, RNA in situ) PMID:14681479
- Nudt21: (TS22, RNA in situ) PMID:14681479
- Abcd3: (TS22, RNA in situ) PMID:14681479
- Atp2b1 (ATPase, Ca++ transporting, plasma membrane 1): (TS22, RNA in situ) PMID:14681479
- Mef2c (myocyte enhancer factor 2C): (TS22, RNA in situ) PMID:14681479
- Lig1: (TS22, RNA in situ) PMID:14681479
- Sptlc2: (TS22, RNA in situ) PMID:14681479
- Foxb2: (TS22, RNA in situ) PMID:14681479
- Nt5c2: (TS22, RNA in situ) PMID:14681479
- Taf3: (TS22, RNA in situ) PMID:14681479
- Lamc1: (TS22, RNA in situ) PMID:14681479
- Myh10: (TS23, RNA in situ) PMID:21267068
- Jarid2: (TS22, RNA in situ) PMID:14681479
- Odc1: (TS22, RNA in situ) PMID:14681479
- Gcsh: (TS22, RNA in situ) PMID:14681479
- Cyp26a1: (TS24, RNA in situ) PMID:10862743; (TS22, RNA in situ) PMID:14681479
- Alx3 (aristaless-like homeobox 3): (TS22, RNA in situ) PMID:14681479
- Cpt1a: (TS22, RNA in situ) PMID:14681479
- Guk1: (TS22, RNA in situ) PMID:14681479
- Pi4ka (phosphatidylinositol 4-kinase alpha): (TS22, RNA in situ) PMID:14681479
- Pde1a: (TS22, RNA in situ) PMID:14681479
- Mdk: (TS22, RNA in situ) PMID:14681479
- Sox11: (TS15, RNA in situ) PMID:9337129; (TS22, RNA in situ) PMID:14681479
- Ndufa1: (TS22, RNA in situ) PMID:14681479
- Taf1d: (TS22, RNA in situ) PMID:14681479
- Cox6b2: (TS22, RNA in situ) PMID:14681479
- Gata1: (TS22, RNA in situ) PMID:14681479
- Lrrc3: (TS22, RNA in situ) PMID:14681479
- Atp2b3: (TS22, RNA in situ) PMID:14681479
- Atp5mg: (TS22, RNA in situ) PMID:14681479
- Bcan: (TS22, RNA in situ) PMID:14681479
- Epha4: (TS22, RNA in situ) PMID:14681479
- Glce: (TS22, RNA in situ) PMID:14681479
- Lpcat4: (TS22, RNA in situ) PMID:14681479
- Dusp9: (TS22, RNA in situ) PMID:14681479
- Fzd6: (TS22, RNA in situ) PMID:14681479
- Adcy8: (TS22, RNA in situ) PMID:14681479
- Nfe2l2: (TS22, RNA in situ) PMID:14681479
- Vamp2: (TS22, RNA in situ) PMID:14681479
- Pigx (phosphatidylinositol glycan anchor biosynthesis, class X): (TS22, RNA in situ) PMID:14681479
- Ndufa9: (TS22, RNA in situ) PMID:14681479
- Atp5mc2: (TS22, RNA in situ) PMID:14681479
- Calm1 (calmodulin 1): (TS22, RNA in situ) PMID:14681479
- Rrm2b: (TS22, RNA in situ) PMID:14681479
- Pkm: (TS22, RNA in situ) PMID:14681479
- Wnt4: (TS22, RNA in situ) PMID:14681479
- Frat2: (TS22, RNA in situ) PMID:14681479
- Sms: (TS22, RNA in situ) PMID:14681479
- Hnf4a: (TS22, RNA in situ) PMID:14681479
- Lix1: (TS22, RNA in situ) PMID:14681479
- Itga3: (TS22, RNA in situ) PMID:14681479
- Gria1: (TS22, RNA in situ) PMID:14681479
- Ndufs3: (TS22, RNA in situ) PMID:14681479
- Pdk1: (TS22, RNA in situ) PMID:14681479
- Polr1d: (TS22, RNA in situ) PMID:14681479
- Pnck: (TS22, RNA in situ) PMID:14681479
- Cask: (TS22, RNA in situ) PMID:14681479
- Myom1: (TS22, RNA in situ) PMID:14681479
- Slc27a6: (TS22, RNA in situ) PMID:14681479
- Mgat4b: (TS22, RNA in situ) PMID:14681479
- Pde9a: (TS22, RNA in situ) PMID:14681479
- Sat1: (TS22, RNA in situ) PMID:14681479
- Pde1b: (TS22, RNA in situ) PMID:14681479
- S100b: (TS22, RNA in situ) PMID:14681479
- Txndc12: (TS22, RNA in situ) PMID:14681479
- Wnt6: (TS22, RNA in situ) PMID:14681479
- Gpd2: (TS22, RNA in situ) PMID:14681479
- Ehhadh: (TS22, RNA in situ) PMID:14681479
- Mtf2: (TS22, RNA in situ) PMID:14681479
- Polr2j: (TS22, RNA in situ) PMID:14681479
- Asah1: (TS22, RNA in situ) PMID:14681479
- Itga9: (TS28, immunohistochemistry) PMID:8601035; (TS20, immunohistochemistry) PMID:8601035
- Ezr: (TS22, RNA in situ) PMID:14681479
- Inppl1: (TS22, RNA in situ) PMID:14681479
- Mogs (mannosyl-oligosaccharide glucosidase): (TS22, RNA in situ) PMID:14681479
- Gng10: (TS23, RNA in situ) PMID:21267068
- Pitx2: (TS22, RNA in situ) PMID:14681479
- Aprt: (TS22, RNA in situ) PMID:14681479
- Idh2: (TS22, RNA in situ) PMID:14681479
- Ndufa13: (TS22, RNA in situ) PMID:14681479
- Uqcr10 (ubiquinol-cytochrome c reductase, complex III subunit X): (TS22, RNA in situ) PMID:14681479
- Tsc22d1: (TS22, RNA in situ) PMID:14681479
- Chrna4: (TS22, RNA in situ) PMID:14681479
- Rec8: (TS22, RNA in situ) PMID:14681479
- Lss: (TS22, RNA in situ) PMID:14681479
- Lmo1: (TS22, RNA in situ) PMID:14681479
- Sgk3: (TS22, RNA in situ) PMID:14681479
- Jun: (TS22, RNA in situ) PMID:14681479
- Nrcam: (TS22, RNA in situ) PMID:14681479
- Rrm2: (TS22, RNA in situ) PMID:14681479
- Cdh2: (TS22, RNA in situ) PMID:14681479
- Vdac2: (TS22, RNA in situ) PMID:14681479
- Polr1e: (TS22, RNA in situ) PMID:14681479
- Mcm7: (TS22, RNA in situ) PMID:14681479
- Cdh20: (TS22, RNA in situ) PMID:14681479
- Nek7: (TS22, RNA in situ) PMID:14681479
- Map3k2: (TS22, RNA in situ) PMID:14681479
- Bambi (BMP and activin membrane-bound inhibitor): (TS22, RNA in situ) PMID:14681479
- Lhx6: (TS22, RNA in situ) PMID:14681479
- Gapdh: (TS22, RNA in situ) PMID:14681479
- Ttyh1: (TS22, RNA in situ) PMID:14681479
- Glrb: (TS22, RNA in situ) PMID:14681479
- Aire: (TS22, RNA in situ) PMID:14681479
- Dlst: (TS22, RNA in situ) PMID:14681479
- Ppm1f: (TS23, RNA in situ) PMID:21267068
- Fth1: (TS22, RNA in situ) PMID:14681479
- Pgam2: (TS22, RNA in situ) PMID:14681479
- Slc8a1: (TS22, RNA in situ) PMID:14681479
- Pnp: (TS22, RNA in situ) PMID:14681479
- Maged1: (TS23, RNA in situ) PMID:21267068
- Dusp1: (TS22, RNA in situ) PMID:14681479
- Tab2: (TS22, RNA in situ) PMID:14681479
- Slc22a15: (TS22, RNA in situ) PMID:14681479
- B3gat2: (TS22, RNA in situ) PMID:14681479
- Psat1: (TS22, RNA in situ) PMID:14681479
- Fam180a: (TS23, RNA in situ) PMID:21267068
- Eps8l3: (TS22, RNA in situ) PMID:14681479
- Pou3f3: (TS22, RNA in situ) PMID:14681479
- Wnt2b: (TS22, RNA in situ) PMID:14681479
- Ascl2: (TS22, RNA in situ) PMID:14681479
- Cfap410: (TS22, RNA in situ) PMID:14681479
- Hgd: (TS22, RNA in situ) PMID:14681479
- Ca8: (TS22, RNA in situ) PMID:14681479
- Ttc3 (tetratricopeptide repeat domain 3): (TS22, RNA in situ) PMID:14681479
- Fpgs: (TS22, RNA in situ) PMID:14681479
- Plau: (TS22, RNA in situ) PMID:14681479
- Trhr (thyrotropin releasing hormone receptor): (TS22, RNA in situ) PMID:14681479
- Bdp1: (TS22, RNA in situ) PMID:14681479
- Grin1: (TS22, RNA in situ) PMID:14681479
- Art1: (TS22, RNA in situ) PMID:14681479
- Slc16a1: (TS22, RNA in situ) PMID:14681479
- Gsta2: (TS22, RNA in situ) PMID:14681479
- Nudt5: (TS22, RNA in situ) PMID:14681479
- Lrp5: (TS22, RNA in situ) PMID:14681479
- Efnb1: (TS22, RNA in situ) PMID:14681479
- Pcbp3 (poly(rC) binding protein 3): (TS22, RNA in situ) PMID:14681479
- Map3k5 (mitogen-activated protein kinase kinase kinase 5): (TS22, RNA in situ) PMID:14681479
- Ces1d: (TS22, RNA in situ) PMID:14681479
- Dpysl2 (dihydropyrimidinase-like 2): (TS22, RNA in situ) PMID:14681479
- Egf: (TS18, immunohistochemistry) PMID:1728582
- Suv39h1: (TS22, RNA in situ) PMID:14681479
- St6gal1: (TS22, RNA in situ) PMID:14681479
- Pole4 (polymerase (DNA-directed), epsilon 4 (p12 subunit)): (TS22, RNA in situ) PMID:14681479
- Col18a1: (TS22, RNA in situ) PMID:14681479
- Wnt10b (WNT family member 10B): (TS22, RNA in situ) PMID:14681479
- Hnrnpdl: (TS22, RNA in situ) PMID:14681479
- Trit1: (TS22, RNA in situ) PMID:14681479
- Etfa: (TS22, RNA in situ) PMID:14681479
- Msto1: (TS22, RNA in situ) PMID:14681479
- Stk25: (TS22, RNA in situ) PMID:14681479
- Rps6ka2: (TS22, RNA in situ) PMID:14681479
- Idh1: (TS22, RNA in situ) PMID:14681479
- Galnt18: (TS22, RNA in situ) PMID:14681479
- Dpyd: (TS22, RNA in situ) PMID:14681479
- Fgf13: (TS22, RNA in situ) PMID:14681479
- Slc38a7: (TS22, RNA in situ) PMID:14681479
- Septin7: (TS22, RNA in situ) PMID:14681479
- Fgf7: (TS22, RNA in situ) PMID:14681479
- Col6a1: (TS22, RNA in situ) PMID:14681479
- Hmgcs1: (TS22, RNA in situ) PMID:14681479
- Espl1 (extra spindle pole bodies 1, separase): (TS22, RNA in situ) PMID:14681479
- Mlycd: (TS22, RNA in situ) PMID:14681479
- Csnk2a2: (TS22, RNA in situ) PMID:14681479
- G3bp1: (TS22, RNA in situ) PMID:14681479
- Rnaset2b: (TS22, RNA in situ) PMID:14681479
- Abcc4: (TS22, RNA in situ) PMID:14681479
- Man1a: (TS22, RNA in situ) PMID:14681479
- Ogdh: (TS22, RNA in situ) PMID:14681479
- Slc35h1: (TS22, RNA in situ) PMID:14681479
- Amd1: (TS22, RNA in situ) PMID:14681479
- Vars2 (valyl-tRNA synthetase 2, mitochondrial): (TS22, RNA in situ) PMID:14681479
- Sem1: (TS22, RNA in situ) PMID:14681479
- Shh: (TS22, RNA in situ) PMID:14681479
- Atp5f1a: (TS22, RNA in situ) PMID:14681479
- Fzd4 (frizzled class receptor 4): (TS22, RNA in situ) PMID:14681479
- Kif15: (TS22, RNA in situ) PMID:14681479
- Trp53inp1: (TS22, RNA in situ) PMID:14681479
- Nf2: (TS22, RNA in situ) PMID:14681479
- Sars2: (TS22, RNA in situ) PMID:14681479
- Ext1: (TS22, RNA in situ) PMID:14681479
- Gadd45g: (TS22, RNA in situ) PMID:14681479
- Tpi1: (TS22, RNA in situ) PMID:14681479
- Ndufb8: (TS22, RNA in situ) PMID:14681479
- Cyp2f2: (TS22, RNA in situ) PMID:14681479
- Cyp4a12a: (TS22, RNA in situ) PMID:14681479
- Pak4: (TS22, RNA in situ) PMID:14681479
- Got1: (TS22, RNA in situ) PMID:14681479
- Arhgap5: (TS22, RNA in situ) PMID:14681479
- Atm: (TS22, RNA in situ) PMID:14681479
- Iigp1: (TS22, RNA in situ) PMID:14681479
- Adcy6: (TS22, RNA in situ) PMID:14681479
- Dpm1: (TS22, RNA in situ) PMID:14681479
- Efna2: (TS22, RNA in situ) PMID:14681479
- Cdkn1a (cyclin dependent kinase inhibitor 1A): (TS22, RNA in situ) PMID:14681479
- Clu: (TS22, RNA in situ) PMID:14681479
- Pgm2: (TS22, RNA in situ) PMID:14681479
- Ryk: (TS22, RNA in situ) PMID:14681479
- Dcn: (TS22, RNA in situ) PMID:14681479
- Me3: (TS22, RNA in situ) PMID:14681479
- Nr5a1: (TS22, RNA in situ) PMID:14681479
- Jund: (TS22, RNA in situ) PMID:14681479
- Cdh4: (TS22, RNA in situ) PMID:14681479
- Smim11: (TS22, RNA in situ) PMID:14681479
- Ets2 (Ets proto-oncogene 2, transcription factor): (TS22, RNA in situ) PMID:14681479
- Plk2: (TS22, RNA in situ) PMID:14681479
- Entpd3: (TS22, RNA in situ) PMID:14681479
- Lmx1b: (TS22, RNA in situ) PMID:14681479
- Pank1: (TS22, RNA in situ) PMID:14681479
- Top2a: (TS22, RNA in situ) PMID:14681479
- Pcdhg: (TS22, RNA in situ) PMID:14681479
- Ndufa7: (TS22, RNA in situ) PMID:14681479
- Inpp5d: (TS22, RNA in situ) PMID:14681479
- Acadm: (TS22, RNA in situ) PMID:14681479
- F13a1: (TS22, RNA in situ) PMID:14681479
- E4f1: (TS22, RNA in situ) PMID:14681479
- Gan: (TS22, RNA in situ) PMID:14681479
- Ppp2ca: (TS22, RNA in situ) PMID:14681479
- Ca12 (carbonic anhydrase 12): (TS22, RNA in situ) PMID:14681479
- Gstp2 (glutathione S-transferase, pi 2): (TS22, RNA in situ) PMID:14681479
- Vim: (TS22, RNA in situ) PMID:14681479
- Hspb7: (TS22, RNA in situ) PMID:14681479
- Dhdh: (TS22, RNA in situ) PMID:14681479
- Aass: (TS22, RNA in situ) PMID:14681479
- Hes3: (TS22, RNA in situ) PMID:14681479
- Cdh6 (cadherin 6): (TS22, RNA in situ) PMID:14681479
- Nfkb1: (TS22, RNA in situ) PMID:14681479
- Adi1: (TS22, RNA in situ) PMID:14681479
- Dck: (TS22, RNA in situ) PMID:14681479
- Tcf12: (TS22, RNA in situ) PMID:14681479
- Ndufa12: (TS22, RNA in situ) PMID:14681479
- Hpgds: (TS22, RNA in situ) PMID:14681479
- Cops2: (TS22, RNA in situ) PMID:14681479
- Pak1: (TS22, RNA in situ) PMID:14681479
- Apba2: (TS22, RNA in situ) PMID:14681479
- Man2b1 (mannosidase 2, alpha B1): (TS22, RNA in situ) PMID:14681479
- Nkain4: (TS22, RNA in situ) PMID:14681479
- Hsd17b4: (TS22, RNA in situ) PMID:14681479
- Ncor1: (TS22, RNA in situ) PMID:14681479
- Pttg1ip: (TS22, RNA in situ) PMID:14681479
- Srm: (TS22, RNA in situ) PMID:14681479
- Gale: (TS22, RNA in situ) PMID:14681479
- Ntrk3: (TS22, RNA in situ) PMID:14681479
- Cbx5 (chromobox 5): (TS22, RNA in situ) PMID:14681479
- Sox2 (SRY (sex determining region Y)-box 2): (TS22, RNA in situ) PMID:14681479
- Sult2b1: (TS22, RNA in situ) PMID:14681479
- Por: (TS22, RNA in situ) PMID:14681479
- Crabp1 (cellular retinoic acid binding protein I): (TS22, RNA in situ) PMID:14681479
- E2f4: (TS22, RNA in situ) PMID:14681479
- Akr1b1 (aldo-keto reductase family 1 member B): (TS22, RNA in situ) PMID:14681479
- Brca1: (TS22, RNA in situ) PMID:14681479
- Papola: (TS22, RNA in situ) PMID:14681479
- Slc35b4: (TS22, RNA in situ) PMID:14681479
- Usp16 (ubiquitin specific peptidase 16): (TS22, RNA in situ) PMID:14681479
- Gsta13: (TS22, RNA in situ) PMID:14681479
- Atp6v1f: (TS22, RNA in situ) PMID:14681479
- Sik1: (TS22, RNA in situ) PMID:14681479
- Btf3: (TS22, RNA in situ) PMID:14681479
- Aadac: (TS22, RNA in situ) PMID:14681479
- Uqcrb: (TS22, RNA in situ) PMID:14681479
- Phf2: (TS22, RNA in situ) PMID:14681479
- Ndufa2: (TS22, RNA in situ) PMID:14681479
- Hoxa2: (TS22, RNA in situ) PMID:14681479
- Stk38: (TS22, RNA in situ) PMID:14681479
- Scaf4: (TS22, RNA in situ) PMID:14681479
- Cpe: (TS22, RNA in situ) PMID:14681479
- Pigf: (TS22, RNA in situ) PMID:14681479
- Per2: (TS22, RNA in situ) PMID:14681479
- Rhobtb3: (TS23, RNA in situ) PMID:21267068
- Ehmt1 (euchromatic histone methyltransferase 1): (TS22, RNA in situ) PMID:14681479
- Syt3: (TS22, RNA in situ) PMID:14681479
- Rxrg: (TS22, RNA in situ) PMID:14681479
- Gsta4: (TS22, RNA in situ) PMID:14681479
- Birc5 (baculoviral IAP repeat-containing 5): (TS22, RNA in situ) PMID:14681479
- Atp6v0d2: (TS22, RNA in situ) PMID:14681479
- Stmn4: (TS22, RNA in situ) PMID:14681479
- Slc9a8: (TS22, RNA in situ) PMID:14681479
- E2f6: (TS22, RNA in situ) PMID:14681479
- Sdhb: (TS22, RNA in situ) PMID:14681479
- Mvk: (TS22, RNA in situ) PMID:14681479
- Atp1a2: (TS22, RNA in situ) PMID:14681479
- Cpz (carboxypeptidase Z): (TS22, RNA in situ) PMID:14681479
- Pou3f1: (TS22, RNA in situ) PMID:14681479
- Slco2a1: (TS22, RNA in situ) PMID:14681479
- Islr2: (TS22, RNA in situ) PMID:14681479
- Cstb: (TS22, RNA in situ) PMID:14681479
- Tars3: (TS22, RNA in situ) PMID:14681479
- Med14: (TS22, RNA in situ) PMID:14681479
- Mupc: (TS22, RNA in situ) PMID:14681479
- Pcdh9: (TS22, RNA in situ) PMID:14681479
- Alx4: (TS22, RNA in situ) PMID:14681479
- Cds1: (TS22, RNA in situ) PMID:14681479
- Cdkn2c (cyclin dependent kinase inhibitor 2C): (TS22, RNA in situ) PMID:14681479
- Pmel: (TS22, RNA in situ) PMID:14681479
- Prdx1: (TS22, RNA in situ) PMID:14681479
- Lhx3: (TS22, RNA in situ) PMID:14681479
- Ak4: (TS22, RNA in situ) PMID:14681479
- Negr1: (TS22, RNA in situ) PMID:14681479
- Vdr: (TS22, RNA in situ) PMID:14681479
- Mafg (Maf bZIP transcription factor G): (TS22, RNA in situ) PMID:14681479
- Slc3a1: (TS22, RNA in situ) PMID:14681479
- Pde6d: (TS22, RNA in situ) PMID:14681479
- Gmds (GDP-mannose 4, 6-dehydratase): (TS22, RNA in situ) PMID:14681479
- Trp53bp2: (TS22, RNA in situ) PMID:14681479
- Cbfb: (TS22, RNA in situ) PMID:14681479
- Ldhc: (TS22, RNA in situ) PMID:14681479
- Hipk2: (TS22, RNA in situ) PMID:14681479
- Rars2: (TS22, RNA in situ) PMID:14681479
- Csrp1: (TS22, RNA in situ) PMID:14681479
- Plxnb2: (TS22, RNA in situ) PMID:14681479
- Acad9: (TS22, RNA in situ) PMID:14681479
- Pld3: (TS22, RNA in situ) PMID:14681479
- Pld1: (TS22, RNA in situ) PMID:14681479
- Atp5pb: (TS22, RNA in situ) PMID:14681479
- Snai1: (TS22, RNA in situ) PMID:14681479
- Kcnj13: (TS24, knock-in reporter) PMID:26402555
- Pnrc1: (TS22, RNA in situ) PMID:14681479
- Taldo1: (TS22, RNA in situ) PMID:14681479
- Mtmr3: (TS22, RNA in situ) PMID:14681479
- Smc4: (TS22, RNA in situ) PMID:14681479
- Mccc1: (TS22, RNA in situ) PMID:14681479
- Slc27a1: (TS22, RNA in situ) PMID:14681479
- Ptprm: (TS22, RNA in situ) PMID:14681479; (TS23, RNA in situ) PMID:21267068
- Il11ra1: (TS23, RNA in situ) PMID:21267068
- Mtpn: (TS22, RNA in situ) PMID:14681479
- Fh1: (TS22, RNA in situ) PMID:14681479
- Spi1: (TS22, RNA in situ) PMID:14681479
- Adh5 (alcohol dehydrogenase 5 (class III), chi polypeptide): (TS22, RNA in situ) PMID:14681479
- Sox9: (TS19, RNA in situ) PMID:9119111; (TS22, RNA in situ) PMID:14681479; 4 more
- Dlx5: (TS22, RNA in situ) PMID:14681479
- Sucla2: (TS22, RNA in situ) PMID:14681479
- Bach1: (TS22, RNA in situ) PMID:14681479
- Abcc5: (TS22, RNA in situ) PMID:14681479
- Rbm4: (TS22, RNA in situ) PMID:14681479
- Cited2: (TS22, RNA in situ) PMID:14681479
- Syt11: (TS22, RNA in situ) PMID:14681479
- Srebf1: (TS22, RNA in situ) PMID:14681479
- Cox5a: (TS22, RNA in situ) PMID:14681479
- Gaa: (TS22, RNA in situ) PMID:14681479
- Memo1: (TS22, RNA in situ) PMID:14681479
- Aco2: (TS22, RNA in situ) PMID:14681479
- Uros: (TS22, RNA in situ) PMID:14681479
- Drd2: (TS22, RNA in situ) PMID:14681479
- Skida1: (TS23, RNA in situ) PMID:21267068
- Paics: (TS22, RNA in situ) PMID:14681479
- Dazap1: (TS22, RNA in situ) PMID:14681479
- Runx2: (TS22, RNA in situ) PMID:14681479
- Fzd7: (TS22, RNA in situ) PMID:14681479
- Itga4: (TS22, RNA in situ) PMID:14681479
- Atp6v1c2: (TS22, RNA in situ) PMID:14681479
- Golga4: (TS22, RNA in situ) PMID:14681479
- Inpp4b: (TS22, RNA in situ) PMID:14681479
- Plxna3: (TS22, RNA in situ) PMID:14681479
- Uqcrc2: (TS22, RNA in situ) PMID:14681479
- Mau2: (TS22, RNA in situ) PMID:14681479
- Mif: (TS22, RNA in situ) PMID:14681479
- Dkk1: (TS22, RNA in situ) PMID:14681479
- Mthfd1l: (TS22, RNA in situ) PMID:14681479
- Elk3: (TS22, RNA in situ) PMID:14681479
- Tcf4: (TS22, RNA in situ) PMID:14681479
- Pafah2: (TS22, RNA in situ) PMID:14681479
- Chrm3: (TS22, RNA in situ) PMID:14681479
- Gsta1: (TS22, RNA in situ) PMID:14681479
- Ca2: (TS22, RNA in situ) PMID:14681479
- Nnt: (TS22, RNA in situ) PMID:14681479
- Aff3: (TS22, RNA in situ) PMID:14681479
- Foxa2: (TS22, RNA in situ) PMID:14681479
- Ube2k: (TS22, RNA in situ) PMID:14681479
- Prrx2: (TS22, RNA in situ) PMID:14681479
- Btg3: (TS22, RNA in situ) PMID:14681479
- Polr2d: (TS22, RNA in situ) PMID:14681479
- Cox7a2: (TS22, RNA in situ) PMID:14681479
- Mtmr7: (TS22, RNA in situ) PMID:14681479
- Runx1t1: (TS22, RNA in situ) PMID:14681479
- Foxd3: (TS22, RNA in situ) PMID:14681479
- Fkbp3: (TS22, RNA in situ) PMID:14681479
- Mat1a: (TS22, RNA in situ) PMID:14681479
- Pigq: (TS22, RNA in situ) PMID:14681479
- Echdc2: (TS22, RNA in situ) PMID:14681479
- Eno1: (TS22, RNA in situ) PMID:14681479
- Aldoa: (TS22, RNA in situ) PMID:14681479

Structure: respiratory system
Identifier: EMAPA:16727
Parent terms: is a organ system; part of visceral organ system
Child terms with annotated genes: lung (6311); respiratory tract (2251); arytenoid swelling pre-cartilage condensation (3); larynx (819); bronchus (794); respiratory system epithelium (812); paranasal sinus (7); respiratory system muscle (33); respiratory system mesenchyme (486); respiratory system connective tissue (182); respiratory system vascular element (206); respiratory system mucosa (3)
